# nitric oxide-cGMP-mediated signaling

Organism: Rattus norvegicus
Source: Gene Ontology annotations
Aspect: biological process
Evidence codes: IBA biological aspect of ancestor; IDA direct assay; IEA electronic annotation; IMP mutant phenotype; ISO sequence orthology; ISS sequence or structural similarity

An intracellular signaling cassette in which the signal is passed on within the cell by nitric oxide (NO) activating soluble guanylyl cyclase (sGC). Includes synthesis of nitric oxide, guanylyl cyclase activity, and downstream effectors that further transmit the signal within the cell following activation by cGMP.

Genes annotated directly (8):
- Atp2b4 (ATPase plasma membrane Ca2+ transporting 4): acts upstream of negative effect, ISO
- Gucy1b1 (guanylate cyclase 1 soluble subunit beta 1): involved in, ISS; IEA; ISO
- Kcnc2 (potassium voltage-gated channel subfamily C member 2): involved in, IDA PMID:11281123
- Nos1 (nitric oxide synthase 1): involved in, IMP (occurs in fetal cardiomyocyte) PMID:19278978; IBA
- Nos2 (nitric oxide synthase 2): involved in, IBA
- Nos3 (nitric oxide synthase 3): involved in, IBA
- Prkg1 (protein kinase cGMP-dependent 1): acts upstream of or within, ISO
- Thbs1 (thrombospondin 1): acts upstream of negative effect, ISO

Genes annotated directly: involved in, ISO (7):
- LOC134486712 (platelet glycoprotein 4-like)
- Gucy1a1 (guanylate cyclase 1 soluble subunit alpha 1)
- Ins2 (insulin 2)
- Cd36 (CD36 molecule)
- Apoe (apolipoprotein E)
- Cd36l1 (CD36 molecule like 1)
- Agtr2 (angiotensin II receptor, type 2)

Identifier: GO:0038060
Synonyms: canonical nitric oxide signaling; classical nitric oxide signaling; nitric oxide-cGMP-mediated signal transduction; nitric oxide-cGMP-mediated signaling pathway; nitric oxide-cGMP-mediated signalling pathway; NO-cGMP signaling pathway
Parent terms: is a intracellular signaling cassette
